# positive regulation of protein complex assembly

Organism: Homo sapiens
Source: Harmonizome dataset GO Biological Process Annotations 2015
Set type: biological process

Any process that activates or increases the frequency, rate or extent of protein complex assembly. (Gene Ontology, GO_0031334)

Genes (135):
ACTR2, ACTR3, ACTR3B, ACTR3C, AHR, AIM2, AJUBA, ALOX15, APC, ARF6, ARHGEF5, ARL2, ARPC1A, ARPC1B, ARPC2, ARPC3, ARPC5, ARPC5L, ATAT1, BAG4, BAIAP2L1, BAX, BCL2L11, BCLAF1, BID,
BIK, BMF, C15orf62, CAND1, CAPG, CARMIL1, CAV3, CCK, CCL11, CCL21, CCL24, CCL26, CCR7, CDC42EP1, CDC42EP2, CDC42EP3, CDC42EP4, CDC42EP5, CDKN1B, CLIP1, CLTRN, CSF2, CSF3, CTNNB1, CTTN,
CXCL13, DLG1, EVL, FAF1, FAS, FER, FES, FMN1, FOSL1, GRB2, GSK3B, GSN, HCK, HDAC6, HNF1A, HNF1B, HRK, ICAM1, ICE1, IDE, IL5, IQGAP2, IRF8, JCHAIN, JMY,
JUN, KIRREL1, LCP1, MAP3K1, MAPT, MED25, MIEF2, MITF, MLST8, MMP1, MMP3, MPP7, MTOR, NCK1, NCK2, NCKAP1L, NKX2-5, NPHS1, PAXIP1, PFN1, PFN2, PIEZO1, PLEK, PMAIP1, PRKCE,
PSRC1, PTK2B, PYCARD, RAC1, RACK1, RGS2, RICTOR, SCIN, SETX, SH3GLB1, SLAIN2, SNX9, SPIDR, SPIRE1, SPIRE2, SRC, SRF, STUB1, SUMO1, TAF1, TAL1, TENM1, TGFB1, TNF, TP53,
TPPP, TRIM27, TWIST1, UNC13B, VASP, VCP, VEGFA, VIL1, WASHC1, WNT10B

Link: http://amigo.geneontology.org/amigo/term/GO:0031334
